progressive myoclonus epilepsy 8
Homo sapiens, Alliance of Genome Resources disease annotations

A progressive myoclonus epilepsy characterized by childhood to adolescent-onset of action myoclonus, generalized tonic-clonic seizures, and slowly progressive, moderate to severe cognitive impairment that has material basis in homozygous or compound heterozygous mutation in CERS1 on chromosome 19p13.11.

Identifier: DOID:0111451
Synonyms: EMP8; EPM8; PME type 8; progressive myoclonic epilepsy 8; progressive myoclonic epilepsy due to CERS1 deficiency; progressive myoclonic epilepsy type 8
Parent terms: is a autosomal recessive disease; is a progressive myoclonus epilepsy
Evidence codes: IAGP association of genotype and phenotype

Associated genes (1):
- CERS1 (ceramide synthase 1): implicated, IAGP
